# SW948

Organism: Homo sapiens
Source: Harmonizome dataset CCLE Cell Line Gene Expression Profiles
Set type: cell line
Association: gene-cell line associations by differential expression of gene across cell lines
Measurement: gene expression by microarray

High expression (333):
SLC11A2, POF1B, OLA1, HSDL2, RUNDC3B, COMMD6, SUGT1P3, NDUFAF7, COG3, MTIF3, POMP, MICU2, CYP2B6, GPR35, HNMT, NHERF4, SH3YL1, HAAO, EHHADH, TRAPPC6A, VPS13A, SNTN, PCK1, TRABD2A, RPS21,
SLC51A, SAMD5, PIGZ, IYD, VSNL1, MTRF1, ZNF823, HDHD3, ATP1A1-AS1, USH1C, MED4, LOC100506860, ACTR1B, WNK2, RPS19, UBAC2-AS1, SPRYD7, TJP2, IFT88, RNF6, N4BP2L2, SLC35D2, COX5B, OTC, LINC00543,
SAP18, OXGR1, MED14, BCL2L14, NEK3, VIL1, ARSD, SLC46A3, SLC6A6, LNX2, KRTCAP3, GUCY2C, ABITRAM, SEMG1, ANKS6, KIF16B, LINC01558, LOC100505685, PPP1R1B, DIS3, SBF2, FABP1, STRN, CDX2, LCN15,
SPATA13, IHH, DEFA5, PLEKHG6, ABCB1, PGAP1, ZMYM2, VWA8, GALNT12, TMEM182, CHDH, POLR1D, YIPF4, RNF32, LRP4, PLA2R1, KCNV1, CRYL1, SUCLG2, MIPEP, OSBPL2, KDM3A, ZNF514, STK16, CERS6,
MPHOSPH8, EIF1AX, DLEU1, SERPINB6, CEACAM8, GTF2F2, TNMD, CHP2, ETV2, MLXIPL, ZDHHC20, OLFM4, HNF4G, LOC100652770, NDUFS1, PCMTD2, MEP1A, CCDC121, AUH, LY6G6D, NOSTRIN, C3orf85, RIPK3, SH3BGRL2, CUL3,
DNAJC3-DT, ISX, TMEM141, CKAP2, ACVR1C, CST1, GRTP1, EPB41L4B, LOC93432, MYRIP, CNDP1, LRATD1, SNX5, ARSL, ZMYM5, EXOC4, CUL4A, UBAC2, IMPDH1, UCKL1, SPICE1, PRPF40A, RAB20, IFT172, XIST,
INTS6-AS1, RHOB, UCHL3, UGT1A8, ACSS1, DNAJC15, KCNQ1, DEPDC4, TSC22D1, WNK4, RAB1A, RPE, DACH1, LOC400099, APOBEC1, CAMKMT, DIP2C-AS1, NR1I2, SLC67A2, MIR210HG, WBP4, MYO1A, BORA, CTDSP1, TMCC1,
IFT70B, APLF, PIK3C2A, NMNAT3, LOC200772, RASSF10, OVGP1, LY75, GK5, ARMC10, NUFIP1, PPP2R2A, PUDP, FGF20, LRRC2, LMO7, CISD3, FBXO11, RBP2, PDS5B, LRRC31, STX3, CCDC170, DEFA6, COA5,
CAPN5, TSIX, CST4, ACSS2, TRIM31, TRIM15, KCNE3, FAM13A, ING1, ESD, ACADS, SUCLG1, SLC17A4, ABHD11, TMEM120A, NSUN7, ADH6, RAVER2, USP30, ETS2, MRPL57, FMO5, AFTPH, PCCA, TTF2,
KRCC1, TCFL5, NAT2, ARRDC1, AGPAT2, RBM26, PRR15L, TMPRSS4, ALAD, NBEAL1, TMEM54, NOXO1, CYP51A1, BPI, PPARG, KRT20, C17orf100, ABR, NAA16, ANKH, FCGBP, SPR, GPA33, CLDN3, LYZ,
GPALPP1, UNC50, AKAP1, CDHR1, TCEA3, RPIA, PTPN4, LACC1, ZFAND2B, POC1B, INTS6, PPARA, DUSP16, CDK8, ALDOC, THOC7, CHMP4B, TPT1, SLC26A3, MYH4, DEDD2, LRRC66, PELI1, NAXD, HILPDA,
IFT54, CYP3A5, STK24, MLEC, CALML4, LINC03040, DENND4C, PAN3, PRELID3B, LOC100507283, MRPL19, TBC1D4, LOC730102, ATP10B, TRIM4, COG5, HEPH, TFF3, DPEP1, SUCLA2, MUC2, REG1A, GALNT8, HHLA2, MRPS25,
PPFIBP2, KCNJ2-AS1, SYCP3, C9orf152, TMEM92, ZNF277, SLC5A1, ANKS4B, TIMCC, LRRC75A, GCA, RBBP9, SLCO1B3, RALGAPA2, SLC3A1, MUC13, LGALS4, GARNL3, TRAPPC2, PCTP, RAB25, TCTA, TXLNG, SUMO1, LNX1,
WARS2, GABRA4, KIZ, KIF9, SLC38A4, VPS54, ETHE1, MGC16275

Low expression (276):
C1QTNF7, DEUP1, LINC01553, KCNH5, ENTHD1, CRISP3, KLRC3, LOC100506530, GPR65, ANP32D, RALYL, KCNE1, MIXL1, INTS14, FKRP, ZNF419, PDCL2, MAPK6, BRINP3, HMGB3P1, PDE2A, AP4S1, LINC00301, IFI6, USB1,
INSRR, SLC34A2, OLFM2, LRTM3, ESYT3, LHFPL5, OR2H2, BTF3L4, ANKRD34C, LOC401463, TAF3, FEM1B, CLEC4C, GRK4, RRAD, MRGPRX1, GRIA3, MAP7D1, CLCA2, FILIP1, PRR3, ATF5, PDE3A, MAB21L2, COL25A1,
DYNC2H1, PRTN3, AKIRIN1, SEC61A2, TMCC2, SOAT2, PCSK2, LOC100506358, GYPA, VPS18, INMT, PYHIN1, TNR, SLC24A4, XPOT, CCDC148, LINC00619, TXNDC15, ADAMTS15, CFAP157, FAM66C, IL17A, PURG, OXT, CEP41,
EBF3, RERG, CCDC85A, ECD, MTOR, OR2W1, SPPL2A, ZNF8, LOC253573, OLFM3, TCEA2, QRFPR, ZC3H7B, HAND2-AS1, LOC284661, IGSF21, TCEAL2, GFRA3, ZFP42, LOC100506999, ZRANB1, IL21, FAM229B, MSN, ZNF547,
PIK3R6, TRAV26-2, EFCAB13, SKIL, CR1, PDPR, LINC00226, P3H1, MSANTD1, PSTK, USP11, SORCS1, ZNF287, GBF1, ADAM7, DBN1, MCF2, IL22, ATP1B4, PPIE, FLYWCH1, SRCAP, HAPLN3, EXOSC6, CFAP46,
P2RY12, SPATS1, VPS9D1, SCN9A, RTP1, SLC6A3, SRSF12, ZNF304, ZSCAN23, FCN2, ARHGAP36, NR3C1, BMP5, IL26, CERS1, SMIM21, COL4A3, PSG5, FAM124A, HECTD2, LOC339803, TRAV22, NKX2-2, HTRA4, GRIK1-AS1,
TMX1, NKX3-2, ZNF747, ZNF548, PPP1R3A, LOC285692, PLCXD3, GAST, GPRC5B, PCDHGB6, VMA21, VN1R1, C11orf87, ZKSCAN2, MBL1P, GPM6A, MAP1A, SMIM13, NOCT, DDX25, KRT222, EPM2A, GALNT17, MTF1, BRICD5,
HS3ST3B1, ABCC2, SOST, ARSB, MECP2, RRAGC, USP51, NECAB1, MCRIP1, CLEC4E, UBE2L6, EMC4, PCARE, ST3GAL1, HMGXB3, CCL5, IDS, AMER2, SHISA6, ZNF229, CCDC171, APEX2, POU2AF1, NETO1, TUBGCP5,
CCNQ, ZNF599, TLX2, EPHA8, WDR17, C8orf48, TSPYL2, OCA2, MEIG1, CFAP126, UNC13C, TPST1, G3BP1, NCAM2, FAT3, CSMD1, NME7, SHC4, RGS9BP, ZNF346, KCNJ9, UBE2K, MMGT1, ZNF549, MYBL1,
AP4E1, KRABD1-AS1, A2M, KCNN2, MPO, AQP4, CWH43, KCND1, ZMPSTE24, CYP11A1, MFAP3, SYCP2L, BCAS2, FOXS1, FLNA, HDAC9, JPH4, EDRF1, LINC01590, ACSM5, GFI1B, FADS2, SNX18, CXCL14, IFIT3,
CXCL13, HAPSTR1, PRPH2, RBFOX3, DCAF4L2, PLEKHA4, AQP2, ZNF134, MLLT11, DEFB121, EMC7, FAM120C, TCHH, RDX, PPEF2, SLITRK4, ZNF718, FRMPD3, LOC401317, PRPF18, PCDH7, THOC5, HLA-DPB1, MMRN2, DSPP,
PSMD10
